Organism: Mus musculus
Source: MSigDB 2026.2.Mm, GO biological process

Members (189):
Abcd1, Abcd2, Abcg1, Abcg4, Abhd5, Abhd6, Acsl3, Acsl5, Adgrf5, Adipoq, Adipor1, Adora1, Adora2b, Adrb3, Agt, Agtr1a, Agtr1b, Akt1, Akt2, Angptl3, Angptl4, Anxa1, Apoa1, Apoa2, Apoa4,
Apoa5, Apoc2, Apoc3, Apoe, Apoh, Avp, Avpr1a, Bmp6, C1qtnf2, Capn2, Ccdc3, Ccn1, Cd36, Cd74, Ces1a, Ces1e, Ces1f, Ces1g, Cga, Chlsn, Chp1, Clstn3, Cnep1r1, Cpt1a, Creb1,
Crebl2, Ctdnep1, Cyp17a1, Cyp7a1, Dab2, Daglb, Dgat1, Dgat2, Dgkh, Disp3, Edn1, Edn2, Eef1a2, Elovl5, Enpp7, Erbb4, Fabp1, Fabp3, Fam120a, Fdps, Fgf1, Fgf21, Fshb, Gdf15, Gh,
Ghsr, Gnai1, Gpam, Gpihbp1, Gpld1, Gpr146, Hnf4a, Hsd17b13, Htr2a, Htr2b, Htr2c, Ifng, Igf1, Igf1r, Igf2, Il1a, Il1b, Insig1, Insig2, Irs1, Irs2, Kat2b, Kat5, Klhl25, Kpnb1,
Ldlr, Lpgat1, Mapk1, Mapk9, Mbtps1, Mbtps2, Mc2r, Mfsd2a, Mid1ip1, Mlst8, Mlxipl, Mlycd, Mtln, Mtor, Mup1, Mup11, Mup2, Mup3, Mup4, Mup5, Npy1r, Nr1d1, Nr1h2, Nr1h3, Nr1h4,
Nr5a2, Nucb2, Obp2a, Paqr3, Pck1, Pcx, Pitpnm1, Pitpnm2, Pla2g3, Pla2g4a, Pla2g5, Pla2g6, Plaa, Plch2, Plin3, Plin5, Pnpla2, Pomc, Por, Ppara, Ppard, Pparg, Ppargc1a, Prkaca, Prkcd,
Prkce, Ptgs2, Qki, Rab38, Rdh1, Rdh10, Rdh16, Rdh16f2, Rdh19, Rdh9, Rgn, Rptor, Scap, Scarb1, Scp2, Sct, Sctr, Sec14l2, Sirt2, Sirt3, Sirt4, Slc27a1, Slc45a3, Smpd3, Sorbs1,
Spata18, Sphk2, Srebf1, Srebf2, Srsf1, Star, Stard4, Tafazzin, Tcf7l2, Tnf, Twist1, Wnt4, Zbtb20, Zfp750

Gene list: GOBP_POSITIVE_REGULATION_OF_LIPID_METABOLIC_PROCESS
positive regulation of lipid metabolic process
Exact source: GO:0045834
